MYO18A
Homo sapiens, Enrichr library huMAP

Set type: proteins that physically interact with the named protein or belong to its complex
Resource: http://proteincomplexes.org/

Genes (9):
MISP, LIMCH1, SPECC1L, ACTG1, LRRFIP2, MYH9, MYL6, ACTA1, LIMA1
